PMC7824196 F1
Homo sapiens, Enrichr library PFOCR Pathways 2023

Study: PMC7824196
Set type: genes read from a pathway figure of a published paper
Resource: https://pfocr.wikipathways.org/

Genes (10):
- ATG101 (autophagy related 101)
- ATG12 (autophagy related 12)
- ATG13 (autophagy related 13)
- ATG3 (autophagy related 3)
- ATG5 (autophagy related 5)
- ATG7 (autophagy related 7)
- MTOR (mechanistic target of rapamycin kinase)
- NBR1 (NBR1 autophagy cargo receptor)
- PLP2 (proteolipid protein 2)
- ULK1 (unc-51 like autophagy activating kinase 1)
